# Oxyfluorfen

Organism: Homo sapiens
Source: DSigDB
Evidence: PubChem bioassay activity

Targets (5):
- AR (androgen receptor): Potency 24.8207 uM; Ratio Potency (uM) 31.2475 uM; Potency 48.9662 uM; Ratio Potency (uM) 48.9662 uM
- ESR1 (estrogen receptor 1): Potency 30.9809 uM; ER Potency (uM) 58.3572 uM
- NFE2L2 (NFE2 like bZIP transcription factor 2): Ratio Potency (uM) 61.815 uM
- NR1H4 (nuclear receptor subfamily 1 group H member 4)
- NR1I2 (nuclear receptor subfamily 1 group I member 2): Potency 11.2202 uM
